Organism: Homo sapiens
Source: DisGeNET, all sources (part 2 of 2)
Class: Neoplastic Process

Score below 0.1, mostly text-mined, continued:
LAMA5, LAMB3, LIG1, LIMS1, LIPC, LLGL2, LRP2, LSS, LTA4H, LTF, MAG, MAGEA2, MAGEA4, MAGEA11, MAP4, MARK1, MATK, MBP, MBS1, ME2, MAP3K3, MGAT3, SCGB2A2, CIITA, MAP3K10,
MLLT3, MPG, MPI, MT1F, MT2A, MYH6, MYL2, MYO10, NAGA, HNRNPM, NASP, NBL1, NFATC3, NFIC, NFIL3, NID1, NINJ1, NNAT, NONO, NOVA1, NUCB2, NUMA1, NUP88, NUP98, OGN,
OPRL1, SIX6, OSBP, CLDN11, OTX2, P2RY1, P2RY4, PCK2, PDB1, PDC, PDE3A, PDE4A, PDE4D, PDE7A, PDHA1, PFDN5, PFKFB2, PGD, PHF2, SERPINE2, PIGA, PKHD1, PKP1, PKP2, PLOD1,
PLRG1, PLS3, PNOC, PMM2, PNN, PON3, POU2F2, POU3F2, POU4F1, POU4F2, PPIB, PPID, PPM1A, PPM1B, PPP1R3A, PPP2R1A, PPP2R2C, PPP2R5C, PPP2R5E, NPY4R, PREP, PRF1, PRKCH, MAPK13, MAP2K3,
MAP2K5, PSPN, PROC, PRODH, PRPS2, WNK3, PRSS1, PRSS3, RELN, PSMA6, PSMA7, PSMB5, PSMD7, PSME2, PSPH, PTGDS, PTGER3, PTGFR, PTPN3, PTPN14, PTPRG, PTPRO, PYGB, RAB1A, RAB6A,
RAB13, RALA, RALGDS, RANBP2, RBP2, RCVRN, RDX, RFC3, RFC4, RGS4, RHAG, RLN1, RING1, RNU1-4, RP9, RPA1, RPE, RPL5, RPLP1, RPS6KB2, RPS15, RRBP1, CLIP1, RYK, S100A12,
SALL1, CLEC11A, SCN1A, CCL11, CCL17, SEL1L, SFRP5, SRSF7, SFTPB, ST3GAL1, ST3GAL4, SLC1A3, SLC4A1, SLC5A1, SLC6A6, SLC6A12, SLC8A1, SLC14A1, SLC18A1, SLCO1A2, SLC22A5, SLN, SMARCE1, SMO, SNCB,
SOD3, SOX1, SOX5, SOX15, SPAG4, SQLE, SRD5A1, SRD5A2, SRM, SRPK2, ITPRID2, SSTR5, SSX4, STAR, STAT2, AURKC, STXBP3, SYN1, TAPBP, TBP, TBXA2R, TCN1, TRB, TRG, PPP1R11,
TDG, TGFBR3, THRA, TIA1, NR2E1, TNFAIP3, TNNC1, TNNI3, TNR, TOP2B, TPM4, TRAF3, TRPC5, TSN, PHLDA2, TTPA, UBP1, UCP1, UMPS, UPP1, UQCRH, UROD, VASP, VIPR2, BEST1,
VSNL1, WIPF1, EIF4H, CLIP2, WNT7B, YES1, ZIC2, ZNF148, ZNF224, PTP4A1, BSND, LEPQTL1, EOS, SLC39A7, NUP214, MLLT10, NCOA4, SLC25A16, SHOC2, CSRP3, CUL5, CLLS2, XRS, CDR3, AKAP1,
MKKS, CHAF1B, ESS2, NAA10, H2AC13, H2AC15, H2AC16, H2AC17, H3C1, H3C4, H3C3, H3C6, H3C11, H3C8, H3C12, H3C10, H3C2, HYAL3, PLA2G10, SRPX, DOC2A, CUL1, KLF11, SMARCA5, SEMA7A,
MAP4K3, PPFIA1, MMP23A, HAT1, DGKZ, AGPS, APOL1, LMO4, CDC14A, CDK10, PDXK, MKNK1, PDLIM4, STK16, LY6D, EIF3B, EIF3C, EIF3D, EIF3F, EED, CTNNAL1, HRK, RIOK3, TNFRSF10D, TNFRSF10C,
CES2, CCN6, TSC22D1, VNN1, SGPL1, EIF2B5, EIF2S2, BUD31, MTMR3, PRP4K, CACNA1H, PHOX2B, H3C7, H2AC11, WASL, SELENBP1, KALRN, BAZ1B, PAPSS1, CCNB2, ATG12, PCSK7, DDX21, LGI1, MYO18A,
NOLC1, DHRS3, RPS6KA5, SOCS6, ASIC3, TAOK2, ITGBL1, ZFYVE9, LPXN, TMPRSS11D, NCR2, FHL5, CHST3, EIF4E2, ONECUT2, KIF23, SLC4A7, GAL3ST1, LITAF, EI24, APBA3, MRPL33, SPAG6, PDIA4, CARTPT,
CLCA2, FEZ1, SOCS5, SDC3, ULK2, HERPUD1, SEMA3E, SETD1A, SLK, SNPH, TOX, DLGAP5, SCRN1, TRIM14, LRIG2, TOX4, DDX46, RHOBTB1, MRC2, HS3ST2, HS3ST1, CCS, RCE1, DMTF1, PTBP3,
SH2B3, RANBP9, DNAJB6, IL18BP, DPP3, ARPC2, ARL4C, RASGRP1, PLXNC1, ATP6AP2, LPAR6, WASF2, RNF41, ALG3, DHRS2, OLIG2, CTDSPL, ANGPTL7, CD96, STX6, NBR2, RABEPK, GLYAT, CNKSR1, UBE4B,
LANCL1, CRISP3, B3GNT3, HMGB1P5, KLF2, CITED2, IFITM3, SPON2, MAD2L2, CREB3, FBLN5, RNASEH2A, ARL6IP5, AGPAT2, SPTLC1, ARFGEF1, SPAG5, RBCK1, ARID3B, CAMKK2, CELF2, GNA13, CERS1, OGA, RBBP9,
RAI2, MASP2, DHS, ZNF266, NCKAP1, HCP5, FGL2, CPSF4, JTB, MTMR11, EHD1, STARD3, EBNA1BP2, SLC27A3, TLK2, RAB35, DSTN, NUDT21, RAPGEF4, TRIM31, TRIOBP, ADAMTS13, ADAMTS5, PRSS23, ATE1,
CIT, BTN3A1, POLR3A, CORO1A, ADAMTS6, LZTS1, ANXA10, KLK8, DDX20, PDCD10, SLC6A14, TREX1, MGAT4A, STK38, ACOT7, U2AF2, ITGA11, MTF2, ZNF652, LMTK2, CHSY1, RUFY3, FAN1, CD93, RAB3GAP1,
SNW1, KIN, TRIM32, AKR7A3, NINL, MAST1, RAB21, FAIM2, PALLD, MYT1L, NCOA6, PPRC1, ZNF423, TTLL5, KIF1B, SPART, TOGARAM1, MAPK8IP3, LARP4B, RCOR1, FAM168A, MCF2L, SIN3B, SYNM, LARP1,
SIK3, PES1, TNFRSF13B, MACF1, NNT, PSD4, WBP2, ARL2BP, DDAH1, CASP14, LDOC1, PPP1R15A, PLXNB2, RAB38, GABARAPL1, IL17RA, TFIP11, PRPF6, GCA, ASF1A, PRKD2, MPC2, ABI3BP, PTPN23, SIN3A,
PNKD, SH2B1, TIPARP, NGDN, WSB1, FBXO22, TINF2, FGF20, MYCBP, LHX6, SEZ6L2, CNNM4, TIMM13, CKAP2, BEX3, FOXD3, MLH3, ATP2C1, EIF2AK1, PALD1, NAAA, SALL3, CRCP, BMP10, TNRC6A,
RPS6KA6, PCSK1N, STK39, DESI1, MAT2B, IGHV3OR16-7, IGHV3-69-1, TRBC1, DCPS, C1GALT1C1, FHOD1, CTNNA3, CLEC2D, BLNK, PARVB, OLA1, GRHL1, TFCP2L1, LINC00312, PKN3, PADI1, CERS2, MDFIC, UBQLN1, TBX21,
G0S2, DUOX2, IL21R, MBL3P, ARHGEF4, LAP3, ATL1, MLXIPL, ABHD5, METTL9, KMT5B, CHCHD2, SDF4, GPN3, CKLF, NUSAP1, CLDN18, NT5C3A, MARCHF2, PIPOX, BPIFA1, DACT1, TAOK3, CHST15, CRLF3,
SNX9, REV1, SCLY, RAB14, CYRIB, RTRAF, RASD1, GINS2, RAB23, UIMC1, LUC7L3, STK26, SIX4, FGFRL1, PPIL3, POLE3, H2BC12L, CYCS, SLC38A2, PRMT7, TMCO1, PCDH18, ROBO4, ING3, UGT1A5,
DDX56, PARP14, UGT1A3, MARCHF5, RNF111, TRIT1, TENT5C, TEX10, BLTP3A, ALKBH5, YTHDF1, CMTM6, ODAM, LAMTOR1, MARCHF1, FKBP14, EPN3, TMEM45A, FANCL, MSTO1, RIF1, RCBTB1, NAT10, MOB1A, ASXL2,
SLC29A3, DRAM1, TMEM176A, HES6, TNFRSF19, DDX43, SOX6, PLXNA3, CDKN2AIP, ASAP3, CHD7, TMEM127, HIF1AN, VAC14, WDR11, ATF7IP, AP5M1, OGDHL, DHX32, EAF2, GPRC5C, DEFB103B, KMT2E, ERBIN, APOM,
AJAP1, NSFL1C, KLHL7, PDGFC, RNF17, STK31, LRRC8A, PARD3, SLC2A9, SUCNR1, FMN2, TCEAL7, COXFA4L2, EXOSC5, PAK6, LXN, DUSP22, MFF, CTNNBIP1, KNL1, CD177, RALGAPB, PELI1, ZMIZ1, RHOJ,
RAB22A, SPC25, ABHD6, AS3MT, RHBDD2, REXO1, PPM1H, NLN, ARID1B, MAVS, MTUS1, ZNF398, ZBTB4, PHRF1, MAGEE1, METTL14, NCOA5, SCUBE2, SLAMF7, ZNF410, MUC3B, NLRC4, SELENOK, UBL5, SENP2,
RXFP1, BACH2, BRCA3, ELAC2, MIIP, BCORL1, TNN, PCGEM1, TSPYL2, PERP, PARVG, TNMD, FN3K, ADGRL4, XYLT2, NCAPG, ERAP2, ZMAT3, CDH22, PDIA2, CREB3L2, ILRUN, MICAL1, GINS3, TUT1,
NIBAN2, CYREN, CUEDC2, AHNAK, NABP2, DHX58, RETREG2, EFHD2, FYCO1, GALNT14, RHBDF2, HECTD3, ZDHHC14, STEAP4, MYH14, METTL8, PIP4K2C, AGBL2, ZNF671, GGNBP2, ATAD5, SCD5, DOCK5, MUS81, FBXO11,
PREX2, PDGFD, CEP70, PNPLA3, SRCIN1, ITIH5, POLR1HASP, WNT5B, FIP1L1, CCNL2, RAB1B, PITPNM3, FCRL5, NUF2, TMUB1, TEX101, FAM107B, FERMT3, RIOK1, HMCN1, SPRTN, HDAC10, RASSF4, CCDC8, WDR54,
ZRANB3, EVA1A, ARID5B, CHCHD5, SARNP, ZBED3, PROK1, LZTS2, MAP3K21, LCOR, SLX4, MCM8, ACSS1, LCS1, IL38, DPY30, GLIS2, LOXL3, CNDP1, ATAD1, ZNF382, ATOH8, NUDCD1, UBASH3B, SACK1A,
RBM17, BAGE4, ALG2, SLC45A3, DCLK3, CNOT12, NAV3, DYNC2I2, PHLDB2, UCN2, OTULIN, MCU, FMNL3, CERS5, CCDC34, ACY3, YTHDC1, NEK9, TIMD4, ZNF300, CCNQ, GLYATL1, CRB3, CLEC6A, TTYH2,
EPSTI1, PHF21B, SLC52A3, LMTK3, SLAMF6, OSBPL5, EPB41L4A-AS1, TNFRSF13C, ALPK2, DNTTIP1, FOXP4, RBP7, LYPD1, THEM4, PCAT4, MMP21, LARGE2, JDP2, MTFMT, CMTM3, ZG16B, B4GALNT2, PIGU, NMS, DIS3L2,
TRIM71, ZFP42, TAAR1, ADHFE1, PIP5KL1, AMER1, SELENOM, NEK7, DYNLL2, PRICKLE1, E2F7, KRT80, A2ML1, LINC00052, EME1, WIPF2, LYPD4, ZNF582, LINC00662, SGO1, CCDC80, FGD5, IGSF11, PAQR3, IRX2,
PRAG1, ESCO2, LRATD2, TMEM74, FMR1NB, MAGEB6, SLC35G1, CLEC12A, FSIP1, PARP15, MIER3, ADAMTS18, NLRP6, CRTC2, GKN2, CRYGEP, FBXO45, CENPV, LGI3, C9orf72, SLC25A43, HIPK1, DIPK2A, SMTNL1, FOLH1B,
ENKUR, CCNY, DDIAS, LTO1, KDM1B, SPDYA, CADM2, MSRB3, ZDHHC20, NPNT, BCL6B, PTF1A, TIPRL, HCA1, SELENOH, IFNL3, SBF2-AS1, B4GALNT3, SLC13A5, DYNAP, CXCL17, RSPO1, MIF-AS1, TUSC7, RABL3,
CAGE1, P2RY8, TFAP2E, LINC01139, ARMH1, GOLGA6A, NANOS3, ACTBL2, ZFP57, LINC01193, GEN1, ZACN, CYCSP38, ASPG, IL31, SNHG5, SERP2, SAMD5, CSAG3, SERPINA2, USP17L9P, GSEC, FENDRR, CCSER1, KLHL31,
MIR101-1, MIR129-2, MIR181A2, MIR24-1, DEFB103A, LINC00857, POTEKP, MIR323A, MIR346, MIR367, MIR376C, MIR369, MIR371A, PALM2AKAP2, LNCR1, PLF, CT45A1, MIR448, MIR18B, MIR489, MIR511, MIR520F, MIR520C, MIR502, KLKP1,
MIR487A, POTEM, MNX1-AS1, SCFV, XAGE1B, XAGE1A, WASH6P, SFTPA1, RUMY2, H3P38, H3P37, MIR542, MIR33B, MIR551A, MIR577, MIR584, MIR605, MIR615, MIR622, MIR629, MIR639, MIG7, D2HGDH, USP17L24, USP17L25,
USP17L26, USP17L27, USP17L28, USP17L29, USP17L30, OIP5-AS1, RUMY1, MIR769, MIR765, MIR876, MIR147B, MIR873, MIR938, MIR889, MIR297, IQANK1, TSTD1, KIR2DS2, MFT2, MEF2B, WASHC1, MIR1275, MIR1291, MIR1908, NCRUPAR,
BCC1, MIR761, H3P41, MIR3148, MIR3120, LINC00958, HOTAIRM1, LINC01234, C8orf17, EGFR-AS1, BCL2L2-PABPN1, ERVK-20, BED, CYP3A7-CYP3A51P, PTCSC3, COMETT, NPY4R2, LSINCT5, SCHLAP1, SAMMSON, AK6, CSAG2, LOC102724334, LOC102724594, PCAT2,
ERICD, GACAT3, MYOSLID, UPK3B, WSPAR, CNE-2, LOC110283621, MNS16A, LOC112694756, LNCRNA-ATB, H3P28, H3P47, H3P11, AAMP, AANAT, ABAT, ABCF1, ABR, ACADL, ACADS, ASIC2, ACVR2A, ACVR2B, ACY1, ADCY3,
ADCY8, ADH5, ADK, ADORA2A, ADORA2B, ADORA3, ADRA2C, ADRB1, GRK3, ADSL, AIC, AK4, ALAD, ABCD1, ALDH9A1, ALPL, AMD1P2, AMPD2, AMT, ANK1, ANK3, SLC25A4, ANXA13, AOX1, NUDT2,
APBA2, APBB1, AIRE, APEH, APOC1, AQP2, TRIM23, ARF3, ARHGDIA, ARL3, ARSL, ARSF, ART1, ASIP, ASL, ASTN1, RERE, ATP1B2, ATP2B1, ATP2B4, ATP5F1A, ATP5F1B, ATP6V1C1, ATP6V0A1, AVPR2,
AZU1, BCL7A, TNFRSF17, BCRP4, BCS1L, CFB, BLVRB, BNC1, DST, BPI, ZFP36L1, ZFP36L2, BST1, BTD, C1QA, C3, C4BPB, CAPN5, C5, C6, GAS8-AS1, FMNL1, LDLRAD4, CA5A, CACNA1D,
CACNA1F, CAMK2B, CAMK2G, CANX, CAPN1, CAPZA1, CAST, CASP5, CASP6, CATR1, CBFB, CBLB, KYAT1, CCNT1, CD2, TNFSF8, ENTPD2, CD48, CD69, CD79B, CDK11B, CDC5L, SEPTIN7, CDH12, CDS1,
CDSN, CECR, CEL, CENPE, CES1, CHD2, AKR1C4, FOXN3, CHRM1, CHRNB3, CHRNB4, CKMT1B, CKMT2, AP2M1, CLPTM1, CLTA, CLTC, LTB4R, CNC2, CNN2, CNP, CNR2, COL3A1, COL5A1, COL7A1,
COL9A1, COL9A3, COL10A1, COL12A1, COL13A1, COL17A1, SLC31A2, COX5B, COX7A2, COX7B, CPD, CPS1, CPT1B, CR1, CRABP1, CRABP2, CRAT, CRHBP, CRHR2, CRX, CRYM, CS, CSNK1A1, CSNK1G3, CSNK2B,
CSRP1, CSRP2, CSTB, CTNNA1P1, CTSH, CYP2A7, CYP2C8, CYP2C18, CYP2D7, CYP2F1, CYP4A11, CYP11B2, ADAM3A, CYP26A1, DAD1, DGKB, DAO, DBH, DCT, DDX6, DDX11, DHX15, DEFA1, DEFA6, DEFB4A,
SEPTIN1, DIO2, DLG3, DLX4, DMPK, DNAH5, DNASE1L1, DNASE1L3, DNASE2, DNM2, TRDMT1, DRD5, DSC2, DSP, SLC26A2, DUSP8, DVL2, EBF1, ECE1, ECHS1, EDN3, EEF1D, EEF1G, EEF2, EFNA5,
EFNB3, CELSR3, CELSR2, MEGF8, EGR2, EIF2B1, EIF2S3, EIF4EBP2, CELA1, ELF1, EMD, EN2, ENSA, DMTN, STX2, EPS15, ERF, ERV3-1, ESRRG, ETFB, EVPL, EXTL1, F2RL2, F11, F12,
F13A1, FABP6, FABP7, FANCE, ACSL3, MS4A2, FCGRT, FKTN, FCN1, GPC4, FGD1, FGF6, FGF12, FGG, FOXL1, FOXD2, FMO5, FPGS, FPR3, FRA1A, FRA9E, FRA11H, FRA14B, FRG1, FUT3,
FUT6, IFI6, SLC37A4, GABRE, GABRP, B4GALNT1, GALR1, GALNT3, DRC4, GBA1LP, GBE1, GBX2, GCGR, GCH1, OPN1MW, GCSH, GDF10, GDI2, GJA3, GJA8, GLG1, GLRX, GM2A, GNA15, GNAI1,
GNAI3, GNB3, GNG4, GNG7, GOLGA1, GOLGB1, GOT1, GP1BA, GPD1, CCR10, GPR3, GPR4, GPR12, GPR18, MCHR1, GPR31, FFAR1, GRK6, GPX7, GRB14, RAPGEF1, GRIA1, GRIA4, GRIN1, GRIN2A,
GRIN2D, GRM5, GRM8, CXCL2, CXCL3, GSK3A, GSTM4, GTF3A, GUCA2B, GUK1, GYPB, GYPE, HADHB, HADH, HAL, HDLBP, HEXA, CFHR1, HHEX, HIVEP1, HIVEP2, HLA-DMA, HLA-DRA, HLA-DRB4, HLA-DRB5,
HLF, HMGB3, HMOX2, TLX2, HOXA4, HOXA7, HOXB@, HOXB1, HOXB3, HOXB4, HOXC@, HOXC6, HOXD8, HOXD11, HPCAL1, HPV6AI1, HPX, ERAS, HRH1, HRG, HSBP1, HSD17B2, HSF2, HSPA1L, HSPA6,
HSPE1, NDST1, HTR1A, HTR2B, HTR3A, HTR4, HUS1, IBD2, ICA1, ICAM3, ID2, IDS, CFI, IFI16, SP110, IFIT2, IFNA17, IFNAR1, IFNAR2, IFNGR1, IGFALS, IGHA1, IGHD, IGHE, IL9R,
IL12RB1, IL13RA1, ILF2, IMPA2, IMPDH2, INSL4, ITGA1, ITGA2B, ITGB8, ITIH1, ITIH4, ITPKB, IVD, IVL, JUP, KCNE1, KCNJ1, KCNJ2, KCNJ4, KCNK2, KCNN3, KCNN4, KIR2DL2, KIR3DS1, KLRB1,
KRT1, KRT15, KRT31, KRT81, AFF3, LALBA, LAMA2, LAMB1, LBP, LCN1, LCT, LDHC, LHCGR, LIG3, LLGL1, LMX1A, LMX1B, LORICRIN, LPP, LRP4, LRPAP1, LTB, LTBP2, LTK, LY6E,
LY75, LYL1, M6PR, NBR1, SMAD1, SMAD9, MAF, MAFD2, MAGEA6, MAGEA12, MAGEB2, MAGOH, MAN2A1, MAOB, MAP6, MARS1, MBD1, MC2R, MCF2, MCM3, MEOX2, MEP1A, MEST, MFAP4, MGAT1,
MGAT5, MIA2, MIP, MIPEP, ATXN3, AFF1, TRPM1, MMP16, CITED1, MSH5, MSRA, MSX2, MT1G, MT1H, MT1JP, MT1L, MT3, MT-CO3, MT-CYB, MTM1, MT-ND1, MTNR1A, RNR2, MX1, MYBPH,
MYF5, MYH8, MYO5A, MYO9B, MYOC, MYT1, NAGLU, NAIP, NUBP1, NCBP1, NCF4, NCK1, NDP, NDUFAB1, NDUFS1, NDUFS2, NDUFS8, NEFH, NEK1, NEK3, NFKBIE, NFYA, NFYC, NMBR, NME4,
NPPB, NPY2R, NPY5R, NTF3, NTF4, NVL, OAS2, OAS3, OAT, OAZ1, OMD, OGDH, OMP, SLC67A1, ORM1, OTC, OTX1, OVGP1, OXCT1, P2RX1, P2RX3, P2RY11, FURIN, PAFAH1B1, PAFAH1B2,
PAK3, PAX7, PAX9, PBX3, PCBD1, PCDHGC3, PCDH9, PCK1, PCMT1, CHMP1A, PCP4, PCSK1, PCSK5, PDGFB, PDGFRL, PDE6B, PDK2, PDK3, SLC26A4, PDZK1, PEPD, CDK14, PGM1, PHF1, PHKA2,
SERPINI1, PIGH, PIK3C2A, PIK3C2G, PIK3C3, PITX3, PLCB4, PLCD1, PLCG2, PLIN1, PLP1, PLXNB3, POLA1, POLR2F, POLRMT, POU1F1, POU4F3, POU6F1, CTSA, PPL, PPP1CB, PPP1CC, PPP1R2, PPP1R3C, PPP1R7,
PPP1R8, PPP1R10, PPP2R2A, PPP2R3A, PPP2R5A, PPP6C, PRB3, PRB4, PRCC, PRG2, PRIM1, PRKAB2, PRKACA, PRKACG, PKN1, PRKCQ, PRKG1, MAPK4, MAP2K6, PRSS2, PRTN3, PSAP, PSD, PSEN2, PSG1,
PSG9, PSMA2, PSMA4, PSMB1, PSMB4, PYY, PSMB10, PSMC2, PTAFR, PTGDR, PTPN2, PTPN4, PTPRF, PCYT2, PZP, RAB2A, RABIF, RAB5C, RAD17, RAD23A, RARG, RARS1, RASA2, RASGRF2, RBBP4,
RBBP7, RBL1, RCN1, REG1CP, RFX2, RFX5, RGS1, RGS7, RGS10, RHEB, RIEG2, RLN2, RNASE2, RNASE4, RNF6, RNPEP, RORB, RPA2, RPL18, RPL30, RPL29, RPL31, RPL34, RPS2, RPS4X,
RPS7, RPS10, RPS11, RPS12, RPS15A, RPS24, RSU1, RTN1, RXRB, RXRG, RYR1, SAA3P, ACSM3, MSMO1, SCN2A, SCN4B, SCN9A, SCNN1B, SCTR, CCL1, CCL8, CCL15, CCL19, CCL24, CXCL6,
SEA, SEC14L1, SEMG1, SELENOW, SRSF2, SRSF5, SRSF6, TRA2B, SFTPC, SGCA, SGSH, SGTA, SH3BGRL, SH3GL3, SHC1, SIAH1, ST3GAL3, SIM1, SKIC2, SLAMF1, SLC1A4, SLC2A2, SLC4A2, SLC7A1, SLC7A2,
SLC10A1, SLC11A1, SLC12A2, SLC12A4, SLC15A1, SLC17A1, SLC20A1, SLCO2A1, SMPD2, SMS, SIGLEC1, SNAP25, SNRPB, SNRPG, SNTA1, SNX1, SORL1, SOX12, SP4, SP100, SPINK2, SPP2, SPR, SPRR3, SPTA1,
SRMS, SRP68, SRP72, RO60, SSBP1, SSR3, ST2, DENND2B, ST8, STK3, STK4, SULT1A2, STRN, STX1A, STX4, STX5, SULT1A3, SUPT5H, ABCC8, SVIL, VAMP7, XCL2, TACC1, TAF1, TAF4B,
TARBP1, TBCE, SERPINA7, TBX15, TCEA1, TCEA2, TCEA3, ELOC, ZNF354A, TCN2, TCP1, TRA, TRD, TFAP4, NR2F1, TGM1, TH, TK2, ICAM5, TLE2, TLE3, TMOD1, TMPO, CLDN5, CLEC3B,
TNFAIP1, TOP3A, TPBG, TPM2, TPTE, TRE-TTC3-1, TRH, CCT3, TRIP6, TSNAX, TST, TTN, TUB, TYROBP, UBC, UBA7, UBE2B, UBE2D2, UBE2G1, UBE2L3, UCHL3, UPK1B, UGT2B4, UGT2B10, UGT8,
UPK2, UQCRB, UQCRC1, UQCRC2, USF2, USH2A, VBP1, VGF, VLDLR, VRK2, WARS1, LAT2, XK, YWHAE, ZBTB14, CNBP, ZNF23, ZNF84, ZNF132, ZBTB16, ZNF154, TRIM26, RNF113A, ZNF185, ZNF195,
ZMYM2, ZFAND5, DNALI1, LRP8, CSDE1, DAP3, PXDN, MANF, RAB7A, DDX39B, LST1, EPM2A, PBCA, HRX, MAFK, SEM1, ST7, BRD3, LHX3, CUBN, MFAP5, GAN, ELL, GATD3, DVL1P1,
USP9Y, EPX, H3-4, EOMES, FZD8, H2AC18, H2AC20, H2BC9, H2BC21, NME5, PIP5K1B, PIP4K2B, SLC25A11, SOX14, UXT, EEA1, BCAR3, CMAHP, SNHG3, CAVIN2, RASAL1, NSMAF, GNPAT, DUSP11, DHX16,
SORBS2, RAE1, RANBP3, CNTNAP1, ENC1, ITGA10, ELP1, DGKE, DGKD, CYP4F2, CST7, COPS3, BCAS1, CGGBP1, DEGS1, THOC5, KMO, RRP1, AKR7A2, PRKRA, TMEFF1, PLPP1, PLPP2, PLPP3, CDK13,
RFXANK, JRK, RTCA, EIF4EBP3, AOC3, PTCH2, CHRD, ABCB11, LAMTOR3, DDX3Y, EIF3I, CDC23, B4GALT3, PAGE1, CTSF, RNMT, RNGTT, GPAA1, TNFSF12, RAB11A, RGS11, LIN7A, CD84, TMEM11, SOCS2,
HCAR3, DLEU2, AKAP4, ALDH1A2, LDB1, VNN2, NAE1, DDX18, MCM3AP, EIF2B4, EIF2B2, ENDOU, CACNA1I, CACNA1G, HERC2, TOP3B, KYNU, P4HA2, USP13, PLOD3, LIMD1, NOL3, HAP1, UBE2M, PSTPIP1,
SLC7A7, SLC13A2, CLDN12, ASH2L, CLDN10, PKMYT1, MTMR7, INA, PDLIM1, P2RX6, RABEP1, SLC6A5, COX7A2L, MYOM2, OSMR, REPS2, DEDD, SLC16A7, LRRFIP1, MAGI1, DLGAP2, FASTKD4, GCM2, GPR50, NUMBL,
CACNA2D2, MFHAS1, STK17A, COPB2, CD83, MMP20, B4GALT5, CNOT8, RPL23, UBE4A, KIF3B, PPT2, TSIX, TGFBRAP1, CYP7B1, HAND1, ECEL1, MYLKP1, MED23, MED17, GGPS1, IL27RA, PCYT1B, THEMIS2, MAPK8IP1,
TBX4, MAGED1, PAGE4, ADAMTS4, ADAMTS2, EEF1E1, GOSR1, TMEM59, CHD1L, HPCX, GABBR2, GTF2IRD1, NR1D1, CDC42BPB, ENTPD4, CREB5, MAD2L1BP, IER2, PITPNM1, GDA, ABCG1, TESMIN, SH3PXD2A, CTR9, SAFB2,
IPO13, TRAM2, CEP57, BLTP2, USP6NL, DCAF1, DOCK4, KNTC1, RIPOR2, STARD8, LZTS3, KIAA0513, JADE3, RASSF2, TM9SF4, PIEZO1, SERTAD2, CKAP5, DAZAP2, TOMM20, SPOCK2, RNF40, TSC22D2, CUL7, ARHGAP11A,
ARHGEF11, ZBTB24, ELMO1, C2CD5, FARP2, PJA2, AREL1, SEC24D, FCHSD2, TLK1, TELO2, NCAPD2, PAN2, JOSD1, PUM3, RBM8A, GFPT2, MAGEC1, USP3, SLC23A2, THRAP3, MED12, NUP153, NR1D2, REC8,
DGCR2, NR2E3, NAALAD2, ACOT8, TANK, SAE1, ABCC5, ABCF2, GPC6, ARPC5, TSPAN2, PPIF, FRY, LINC01587, AKAP9, CLEC3A, CEBPZ, FARP1, ZNF197, TENM1, RBM6, TXNDC9, EIF1, DDX39A, SSX3,
KLRG1, TRIB1, HNRNPR, GPHN, RIDA, SPRY1, ZMPSTE24, FSTL3, STAG1, EFS, BCAS2, SF3A1, TRAIP, MAEA, APC2, CTPP, APBB3, ZNF267, CCNO, TCIRG1, LAMC3, SMYD5, CNPY2, TFG, HMG20B,
MICU1, CACNG2, TUBB4B, ANAPC10, PRG3, MYCNOS, PGRMC2, LYPLA1, FAM3C, SLC30A9, PFDN6, TADA3, ATP5PD, EIF3M, SEC23A, CAP2, VAT1, SEMA6B, SEMA4F, DEAF1, CHERP, IPO7, NEBL, LAMTOR5, AGPAT1,
SLC35A1, IFI44, RABAC1, DPYSL4, CCT2, NPC2, TACC2, PRPF8, USP16, SH2B2, PAICS, P3H4, ST6GALNAC2, STAMBP, POLR3G, IVNS1ABP, SCGB1D2, RRAGA, CLDN16, FUT9, CORIN, SIX2, RAI1, KLRA1P, GRAP,
TRAF3IP2, TOB2, ZMYND11, IQGAP2, STARD10, NOXA1, PDE10A, POLR1G, RUVBL2, WDR3, PROKR1, RAB10, BLCAP, PNPLA6, SUGT1, UTS2, MAGED2, COPS8, RNPS1, POP1, UGT2A1, C11orf58, HNRNPA0, TOMM34, IFI44L,
ASCC3, ADIRF, SF3B2, SLC27A5, SLC27A2, SPINK5, KLK11, KDELR2, UPK1A, CPSF6, CNTRL, CYB561D2, TMEM115, TPPP, RER1, DIDO1, SPACA9, PTPN21, CEP43, BTN3A2, CD160, SLC7A9, IL1RAPL1, PLAAT3, POPDC1,
ERLIN2, NUDT5, SOX21, STRAP, BAZ1A, TREH, SLC2A6, MAP4K1, IRAK3, GALNT5, PRAF2, POLG2, RNF139, ZHX1, PTGDR2, HRH3, TP53TG1, DCTN3, DUSP12, SNF8, DDX19B, NRM, ATXN2L, KLF12, POU6F2,
MGAT4B, PNKP, GPN1, TMC6, VSIG4, FKBP9, GABARAP, SYNPO, NID2, TFEC, RRAS2, IKZF3, MRAS, DLGAP4, PPM1E, CILK1, FNDC3A, ATG14, FASTKD2, ZNF365, DIS3, CEP164, CARD8, ARSG, BTBD3,
TRAK1, RALY, MAPRE1, KIFAP3, SCAP, P2RX2, PAXIP1, CEP152, LIMCH1, STK38L, SPEN, CNOT1, USP33, DOP1A, SAMD4A, ZNF292, PDZD2, ZNF609, WAPL, CAND2, SETD1B, RRP1B, KDM4C, EXPH5, TRIM35,
ZC3H13, ARHGAP26, TBC1D2B, POGZ, PLXND1, ZZEF1, ABRAXAS2, DIP2A, KANK1, CYFIP1, ATP11B, ACSBG1, RRS1, NBEAL2, RHOBTB2, SYNE2, SCFD1, EXOC7, ADGRL2, MGA, KIF13B, ICOSLG, TUT4, NEDD4L, ESYT1,
SUN1, ARHGEF12, SRGAP2, ATP13A2, FRAT2, ZFPM2, GRIP1, RHOQ, OTP, SF3B3, HEY1, GCAT, NPTXR, ISCU, DAAM2, ANP32CP, ARHGAP45, ACAP2, CLCF1, PIK3R5, CDK20, TSPAN15, GTPBP4, KLHDC2, FAM215A,
HEBP2, ORC6, CD2AP, PHLDA3, SH3BP1, NTSR2, BACE1, CBLC, PRND, CA14, SSBP2, PRKD3, PPIL2, PISD, FLRT2, MTCH2, LAMP5, NAA80, PANX1, CLDN15, FJX1, ZNF318, TP53TG3, PRPF40B, SUN2,
RASGRP3, RAB3GAP2, FBXO7, TTLL1, TAFA5, MTO1, TMEM184B, POU2F3, NIPBL, TMT1A, MOB4, MXRA5, DCAF13, POLR1A, TRIM58, MTHFD1L, TMEM158, ZDHHC5, NECTIN3, SYF2, ADGRA2, EGFL6, KRT23, ULK3, UPF2,
TMEM98, OSBPL3, GLCE, SS18L1, DNM3, SENP6, KLK13, HERC4, CHTOP, SZRD1, LDLRAP1, TRPC4AP, PHF19, RIBC2, RGS22, SENP3, INTS1, FBXL3, TIAM2, FBXL4, LCE2B, PTTG3P, NKX2-8, FBXO6, FBXO3,
PLA2G2D, FGF21, GBGT1, GAPDHS, HSPB8, SLC17A5, CNNM3, DAZAP1, RGS17, MYEOV, SNORD50A, SNORD48, SNORD43, RNU1-1, RANBP6, NBEA, CHORDC1, RNF11, FETUB, CYFIP2, DNAJC2, USP21, DNAI1, NPTN, ANKRD1,
VPS41, TSPAN13, LYPD3, CACYBP, DKK4, AFF4, HSPB7, INVS, SNX5, MORC1, STK36, PRELID1, SLC39A1, IL36A, SIGLEC9, IL17C, C5AR2, GNMT, GPKOW, GPR162, SIT1, RND1, SPINK4, PGAP2, EIF3K,
POLL, APOBEC3C, PCLO, IGHV3-52, IGHV1-12, TRDJ1, TRDD3, TRDC, TRBV16, TRBV7-9, IGLV3-21, IGLJ2, GIT1, MAGEH1, DBNL, NTMT1, COMMD5, MACROD1, KLF15, SLC43A3, ASAP1-IT1, ZBTB44, MED4, DNAJC15, HEMK2,
ANKRD11, TMOD2, CYP2S1, NPC1L1, CNOT7, SNX10, STRN4, PSMC3IP, MYL11, GPSM2, CCDC106, HOOK2, UBIAD1, HILPDA, EPN1, GPR132, DSE, OSGIN1, DPP7, POMT2, MRM2, A1CF, SLC39A3, SLC39A2, BICRA,
VSX1, CXXC1, NT5C, CD209, EHD3, PIK3R4, TAX1BP3, KLK12, PLA2G3, MINK1, IL20, DEF6, CUZD1, ZFTRAF1, ANO7, IGK, MYEF2, AK3, HP1BP3, HDGFL3, TAS2R13, NTM, BHD, HMSNO, TMED5,
TPRKB, ISOC1, RRP15, ST8SIA3, PRLH, PLEKHA8P1, FAM135B, CRYL1, KLHL5, UTP18, PHF20L1, GOLGA7, HSD17B12, A4GNT, SLC45A2, DBR1, MYO15A, PLEKHO1, HAO2, CRBN, HERC5, GP6, CRIM1, MZB1, UBAP1,
KLF3, MAPKAPK5-AS1, IER5, SPMAP2, NRN1, ZDHHC3, SLC25A37, GASK1B, SPG21, CRNKL1, KRT76, MBTPS2, HOOK1, CDC40, POMP, ATRAID, CSAD, PPME1, BIN2, PRKAG2, POLK, DDX41, HPCAL4, IP6K2, SFMBT1,
NOP16, UFC1, GTSE1, ETV7, ANAPC11, TRMO, PHF7, LGSN, RAB6B, LARP7, PIAS4, NSG2, KLF13, DHRS7, TMBIM4, MRPS23, CHMP3, CDK5RAP1, FKBP7, ZFR, ASB4, SUFU, ACSL5, CES1P1, GHRL,
CD244, TMEM8B, GALNT7, PANK1, S1PR5, P2RY13, GPR87, RAB24, A4GALT, CPSF2, SLC37A1, SETD4, RIPK4, GNG2, SSH1, MIEF1, PIMREG, CHPF2, SMOX, CPVL, EPB41L4A-DT, DDX4, GNL3L, DDX49, EPB41L4B,
EQTN, L1TD1, INO80, CCNJ, TMEM106B, RRN3, MPHOSPH8, LEPROT, HYDIN, MED18, AHI1, QPCTL, ANKHD1, NCAPG2, CDKAL1, TMEM260, RASIP1, LIME1, BPNT2, DUSP23, OCIAD1, PIGX, CT55, TMEM132A, HCFC1R1,
STX17, PID1, PHIP, GABPB1-IT1, WIPI1, ENOX1, OXR1, KIF26B, MAGOHB, ARHGAP17, CRTAC1, PRPF38B, AKIRIN2, CEP192, HEATR1, ANO10, ELP3, PNPO, SHQ1, RPRD1A, APPL2, DPPA4, SLC38A7, NEIL3, TRAPPC14,
NUDT15, TMEM100, VPS53, RNF121, SYNJ2BP, NIPSNAP3B, GIMAP5, STK32B, TMEM63B, PIDD1, ZNF331, PARL, MACROH2A2, MAML3, STAB2, CHRNA9, VEZT, RNPC3, TENT5A, KIF21A, STAP2, AMBRA1, G2E3, RAB20, RNF126,
PRPF40A, DDX27, MFN1, LIMS2, IARS2, ARHGEF40, IPO9, NDC1, CEP72, FIRRM, HHAT, CNDP2, CCAR1, CDK5RAP2, UGGT2, EXOC1, NGLY1, EXOC2, ZNF415, DEPDC1B, CACNA2D3, DCP1A, ADAP2, FOXJ2, BDP1,
SELENOS, ARHGAP15, USE1, TMEM165, ASH1L, LMO3, MESP1, THSD1, INKA2, DMAP1, BAIAP2L1, SLC50A1, TEX15, TDRD1, SUSD2, BTNL2, CTNNBL1, KYAT3, BEX4, DAD1P1, PPAN, LTB4R2, DNAJC12, INPP5E, LINC00470,
TWNK, AKIP1, SAR1A, SLAMF8, GPR137, FSTL5, UGGT1, TCIM, UBQLN4, SMARCAD1, ENY2, EMSY, XAB2, RGMA, PARP6, ATXN7L3, PRDM8, POGLUT1, CCNL1, UTP3, PCNP, AVEN, KMT5AP1, CAMK1D, SLURP1,
SLC39A10, ADAMTSL3, MCOLN1, SMAGP, PBXIP1, TTYH1, SLC24A3, PLEKHG5, STRIP2, TBC1D24, NLGN4X, GPR158, PCDH19, IGSF9, ARRDC3, ZNF471, ZNF687, FNIP2, TRMT9B, JCAD, SHROOM3, STIM2, EP400, RDH14, GPAM,
CPNE5, SEMA4G, WDR19, GATAD1, LSM2, GRHL3, RAP2C, C6orf47, WFDC1, CTDSP1, RHOU, RPRD1B, PRUNE1, RBM25, PRM3, HIVEP3, ACE2, NTN4, SIGIRR, HRH4, SLC25A19, ELOVL5, AASDHPPT, ALX4, ATG101,
PAPPA2, BCAN, RNF123, UBE2O, PIEZO2, SLC17A9, GALNT11, CHTF18, ANKEF1, CHP2, ZNF667, NECAB3, KIF13A, NEUROD6, PRDM16, PRSS22, NPAS3, LHPP, CRLF2, MAGEF1, RRAGC, DIO3OS, MMS19, SEMA4A, STRA6,
PDLIM2, TENT4B, RAB17, ARHGAP9, AZI2, MMP25, ARAP3, DCLRE1C, ATG3, INF2, SUDS3, CIAO3, NDST4, CLEC7A, TTTY15, CTAGE1, TMPRSS3, S100PBP, DDX31, IL25, PORCN, YTHDC2, USP46, RASAL3, CENPH,
MRPL36, ACD, CDK15, NBEAL1, WNK2, DLK2, DUSP26, OTUB2, RHPN1-AS1, VKORC1, NUP37, PVRIG, ATG9A, METTL16, DSCC1, DCTPP1, MLPH, CARD14, RNF26, FA2H, GDPD3, PLEKHF1, GNPTAB, TMEM243, PRR15L,
TTPAL, HAUS3, PAGR1, CHPF, ACSS3, DCPH1, BEND5, ARHGAP10, PPP1R3B, NLRX1, VEPH1, RTL10, CENPU, MANEA, GALNT12, RIOX1, IPO4, CCDC51, ZNF385D, SLC25A22, SNIP1, ELMO3, TXNDC15, MICALL2, SUGCT,
FBXO31, GSDMD, SLTM, MOB3B, CSPP1, LINC00115, NEK11, JHY, CBLL1, CCDC134, MAP9, SETD6, ADM2, LINC00472, ERMP1, CEP76, WDR76, ATAT1, DSN1, MINDY3, WWC2, DGLUCY, UBTD1, NRSN2, PANK2,
SEMA6D, TRPM3, TUBA4B, BAIAP2L2, FRAS1, NAA15, DBF4B, SPSB1, RNF34, HKDC1, CHD9, RUNX1-IT1, ALPK1, RUFY1, CEP63, TRIM45, MED28, ZKSCAN3, ABTB1, ULBP1, TRAF3IP3, COASY, SLC19A3, ESX1, SLC44A4,
LIMD2, CMIP, DDHD1, GPRASP3, KDM7A, EGFL8, ILKAP, OR51E2, DCSTAMP, ITFG1, SGPP1, GDPD5, YIPF5, TRIM11, ACTL8, PDRG1, TRIM8, SACK1D, UNC93B1, VMP1, ADAMTS12, NETO2, NETO1, TRIM56, RNF146,
ST6GALNAC5, ZNF205-AS1, KIF18A, FCRL4, TCF7L1, SH3BGRL3, MXD3, DOHH, SCRT1, PLVAP, AIF1L, GPR101, RAMAC, TLN2, PARP9, TLCD3B, ATG10, GRWD1, ZNF484, LONP2, ROPN1L, ANGPTL6, KLF16, ATAD3B, RAB34,
BCO2, MRO, CDCA7, PRSS27, ARB2A, OBSCN, TKTL2, PRAM1, ZIC4, UTP15, RNASEH2C, ASCC2, SETD3, USP48, MEX3B, ZCCHC9, DCUN1D5, HSDL2, ALKBH7, RPAIN, POLDIP3, RNF135, PRXL2A, UQCC2, CHCHD6,
ELOF1, COXFA4L3, ACRBP, RHOXF2, MRPL43, ZGPAT, FNDC1, EBPL, CCDC62, HES7, TRIM63, GPT2, BEX2, LNX1, PLEKHA8, USP30, PCGF1, LINC00467, PYROXD2, C19orf48P, RTN4IP1, IL17RC, LMNB2, FCRLA, TRIM52,
ZNF503, TMEM25, RSPO3, MFSD2A, AIFM2, SPPL2A, SLC7A3, ADO, ARHGEF39, UTP4, ATG4C, HSH2D, MAEL, AJUBA, TOX2, SNHG7, COX14, RERG, H2BC12, KRT90P, KRT88P, MYLK2, NKD1, ZIC5, CCNB3,
ITPRIP, SSH2, SCIN, PNPT1, KLHL6, TRIM15, KLC4, TSPAN18, UNC5A, CTU1, DCAF15, MED30, IFT20, MCFD2, KNSTRN, BMF, MLIP, LINC00473, N4BP2L1, ZFAND2A, COX19, PAGE5, ZNF598, SPSB3, ANKRD30A,
DERL3, SESTD1, ISX, RPS19BP1, ZNF830, NEXN, SMDT1, TMEM88, TMEM132C, CHMP4C, SPECC1, G6PC3, TIFA, MILIP, OTOP2, SHKBP1, UBE2Q2, MARCHF9, PRDM6, LEMD1, ZFAND4, MYOCD, ST7-AS1, PIGS, ABCC12,
PPP1R14A, FNIP1, BMS1P20, LIMS3, CAVIN3, CFAP36, AHNAK2, LARP4, TMEM106A, CYP2U1, KLHDC7B, PIK3IP1, MCM3AP-AS1, BUD23, SLC2A13, CGB1, CGB2, TIRAP, PGLYRP2, FMNL2, SLITRK1, RHPN1, OSBPL1A, FBXO32, GPRASP2,
VASN, MARCHF3, ATG4A, KCTD12, OMA1, FBXO17, FCRL3, TENT5B, DIRC1, MIMS2, CMTM5, PANX3, SLC26A8, OLIG1, SCGB3A2, SSX2IP, SLC16A10, PARD3B, ANTXR2, MUCL1, EXOSC6, TMEM45B, CYP2R1, DBX1, TMEM52B,
IKBIP, TDRD9, ANKRD9, DORIP1, TPPP2, TC2N, SLC25A29, TMEM219, CANT1, SLC43A2, SPNS2, RN7SK, TIPE1, MFSD12, WTIP, HSPB6, ANKLE1, TDRD10, GJB4, HMGB4, GOLT1A, KLF17, NAXE, CIMAP3, PROKR2,
ZNF280A, SGSM1, FBLN7, NEU4, AP1S3, SGPP2, ACVR1C, OSR1, AHSA2P, CD200R1, CRYBG3, DCBLD2, COL6A6, TMEM207, OCIAD2, CPEB2, EMB, DNAJC21, C6orf141, MUCL3, KLF14, ASZ1, UBXN2B, DBH-AS1, PASD1,
PWWP3B, FUNDC1, UPRT, MAGEE2, GAB3, BPIFA2, ZBTB46, BRI3BP, MACROD2, KRT72, SRXN1, LINC00261, ISM1, CST11, MIB2, RAB40A, VTI1A, XRRA1, UBQLNL, SESN3, ARHGAP42, LAYN, RFLNA, CFAP251, TTBK2,
TEKT5, RBFOX3, SLC47A2, PROCA1, TMC8, ARK2N, SPC24, KASH5, DACT3, NLRP4, PTPRVP, OVAAL, B3GALNT2, SRARP, COMMD7, NFAM1, TTL, CKAP2L, SATB2-AS1, PROM2, SEPTIN10, KANSL1L, GPBAR1, LRATD1, DTX3L,
NIPAL1, SHISA3, AMOTL1, KCTD7, AGR3, PEBP4, ANKRD46, FBXO16, SBSPON, REXO6P, SPAAR, SHOC1, MOSPD2, RHOXF1, DEUP1, ALDH1L2, STOML3, SYNE3, CLEC14A, MDGA2, OTUD7A, SPRED1, SLFN5, FBXO39, GBP6,
CALML6, IFNLR1, CIMAP2, SASS6, APOBEC3H, DNAJB8, ADGRA3, SGMS2, CDC20B, BHLHA15, SLC30A8, GLIS3, SPIN3, HTR3C, ADAMTS15, BICDL3P, PTCRA, B3GNT6, PRXL2C, RMST, ANO6, ARID2, UBR1, NSMCE1, TTC21A,
CADM4, NIBAN3, ADM5, TMEM201, TXLNA, TMEM17, TIGD1, LIPH, ARL13B, RPL22L1, CENPX, TRIM65, ZBTB7C, ZSCAN4, TUBB, HTRA4, ADAM32, CT83, TMEM31, USF3, TRIML2, SFTA1P, USP12, UNC5B, RTKN2,
HYLS1, SPATA19, VWCE, CCDC83, OTUD1, FAM13C, HNRNPUL2, ZUP1, ADGRF4, GPC2, BRAT1, LRWD1, UNC5CL, SCUBE3, MAPK15, ATP6V0D2, VAMAS6, SPESP1, STXBP4, EBF3, NAALADL2, LINC01018, ANKK1, EPGN, MBLAC1,
TMEM196, NPB, KANK3, NEGR1, SHPRH, KLHL34, TAB3, SGMS1, TAS2R46, PYDC1, FDCSP, STEAP2, MAGEA2B, NAP1L5, ADGRF1, RAB40AL, ZNF311, BCL9L, P4HA3, SLC22A24, OR10A4, RASSF3, HECTD4, FGF14-AS2, SIAH3,
SLC46A3, UBE2L1, LINC00641, EWSAT1, PGP, GREP1, HCCAT5, FBXL19-AS1, HID1, KANSL1, PICART1, CISD3, GSDMA, LAMA1, SIGLEC15, EMC10, LINC00663, EPHA10, ZNF326, STPG4, DUSP28, EPHA6, SLC9C1, SUMF1, CYP4V2,
F11-AS1, SH3PXD2B, RNF180, RGMB, NSMCE2, SACK1H, LIN9, CCDC85C, DDX51, CELIAC2, MMAB, S100A7A, MMS, RAB7B, HSR, TAS2R18P, HCAR2, KCNK18, B4GALNT4, RAB43, MSL1, TMPRSS11A, TSPAN33, NRBP2, RSPO2,
VWA2, NEK5, GLDN, C16orf96, ATXN1L, ZNF404, ZNF677, RFPL4A, IRGM, MCIDAS, IGFBPL1, NME9, RBPMS2, ARPIN, SKA2, PLET1, DNAAF3, PCNAP1, DND1, NDUFS7, PTCHD3, CCDC178, TMEM205, SBSN, MIA3,
LINC01116, ENHO, AGRN, PICSAR, GRASLND, ZNF582-DT, CEP85L, THEMIS, ILDR2, SLC16A12, CLEC12B, C1QTNF9B, SHISA2, C2orf68, TMPRSS11F, UBE2NL, C1QL3, LOC390714, OR3A4P, HES3, UOX, VHLL, FLT1P1, HELT, BRCA1P1,
MIR100HG, ST20, TEX19, LINC00668, PAIP2B, ARLN, SOHLH1, HOXB-AS3, SCGB1D4, MIRLET7A3, MIRLET7F1, MIRLET7G, MIR101-2, MIR105-1, MIR124-1, MIR128-1, MIR147A, MIR181B1, MIR184, MIR196A1, MIR24-2, MIR28, MIR299, TNFSF12-TNFSF13, PLIN5,
ZNF506, MICOS10, MAP1LC3C, PIWIL3, MTHFD2L, NRARP, BECN2, MIR151A, MIR302C, MIR302D, MIR324, MIR325, MIR337, MIR345, EID3, RBMXL1, MIR376A1, CLEC18B, ANIB3, A1BG-AS1, DUXAP10, SSX4B, CKMT1A, BOLA2, JPX,
PGM5-AS1, MIR363, MIR20B, MIR431, MIR323B, MIR492, MIR181D, MIR519C, MIR520A, MIR526B, MIR525, MIR520B, MIR524, MIR520D, MIR510, HAS2-AS1, NPS, DEFA1A3, NRON, BCRP1, NR2F2-AS1, RPSAP11, TPTE2P1, LYPD8, ANXA8,
NCF1, PHLDB3, GSTT2B, ZG16, OCM, PAX8-AS1, MIR544A, MIR545, SCARNA22, SNORA80E, SNORD50B, PPAN-P2RY11, MIR532, MIR556, MIR561, MIR575, MIR587, MIR593, MIR596, MIR598, MIR599, MIR603, MIR607, MIR612, MIR635,
MIR637, MIR645, MIR650, H2AC19, MIR652, MIR654, MIR655, MIR657, MIR660, MIR661, SNORD118, MAFIP, NUTM2A, LINC01433, CARMN, DEFA1B, OPN1MW2, CCDC30, CT45A2, TEX46, SFTPA2, LOC730101, CEMP1, MIR767, MIR770,
ESRG, KTWS, SNORD116-20, TLX1NB, MCTS2, SNORD126, TEC, ZGLP1, FMR1-AS1, MIR298, MIR875, MIR877, MIR374B, MIR935, MIR885, MIR937, MIR939, MIR365A, EGOT, SLC2A3P1, ST8SIA6-AS1, VPS9D1-AS1, GATA6-AS1, MAPT-AS1, VIM2P,
AGAP2-AS1, RAB6C-AS1, AHI1-DT, FOXO6, FCGR1CP, HOXA-AS3, HBD, TRAP, DIP, HEY, AD11, LINC00426, LINC00092, RAMP2-AS1, MANCR, PCED1B-AS1, LINC00899, GACAT2, H3P36, LINC00941, LOXL1-AS1, LIMS4, DEFB4B, H3C9P, MIR1288,
MIR1470, MIR1287, MIR1248, MIR1249, MIR1231, MIR1233-1, MIR1321, MIR1307, MIR1204, MIR1228, MIR1909, MIR1827, MIR2053, MIR664A, MIR1179, MIR1301, MIR1197, MIR1305, MIR1290, MIR1227, BABAM2-AS1, FAS-AS1, ZEB2-AS1, SLC25A5-AS1, ALL1,
MIR718, MIR663B, ECT, LOC100422227, LINC02532, MIR4319, MIR3188, MIR3129, MIR4284, MIR4262, MIR3163, MIR23C, MIR3609, MIR3619, MIR642B, MIR3648-1, MIR3662, MIR3666, PCAT19, GAPLINC, LINC01133, MALINC1, SNHG18, APTR, SOX1-OT,
LINC01503, LINC00963, LINC01093, LINC00973, RNF32-DT, GAS6-DT, PXN-AS1, LINC00629, GAS1RR, TTN-AS1, LINC00707, IDH1-AS1, MCPH1-AS1, SOX21-AS1, LINC00968, LY75-CD302, CAHM, ARMCX5-GPRASP2, MICOS10-NBL1, PPT2-EGFL8, ZNF664-RFLNA, TMPOP2, P2RX5-TAX1BP3, MIR4728, MIR499B,
MIR4779, MIR4465, MIR4500, MIR4709, MIR4717, MIR4516, MIR4802, MIR4644, MIR1343, MIR4474, MIR1269B, ERVW-4, PSC, MSH4, H3P12, HIF1A-AS1, ERVK-18, MIR5100, MIR5195, MIR5590, HEIH, FSBP, ZNF385D-AS2, HLCS-IT1, HOXC-AS3,
LINC00210, FOXD3-AS1, OPN1MW3, IFNL4, NPTN-IT1, PTENP1-AS, ROR1-AS1, EMSLR, PTCSC2, LINC01679, LINC01537, SEMA3B-AS1, IATPR, B4GALT1-AS1, PCAT14, PCBP2-OT1, FBXW7-AS1, MIR6126, MIR6775, MIR8073, MIR6734, MIR6803, THRIL, ELF3-AS1, CT45A9,
CT45A8, GATD3B, WWOX-AS1, SPINT1-AS1, LOC102724560, LNCTAM34A, CASC21, LINC01419, PCAT29, ERVK3-1, LINC01980, LOC105379528, LOC105980073, FOXD1-AS1, CST12P, LARP1BP2, RNU6-392P, RN7SL494P, MIR34AHG, ORI6, LOC107985770, LOC107987479, SOX2-SRR2, TALAM1, SNORD138,
KRT7-AS, ERVK-32, LOC110366354, CAMTA1-DT, TPM1-AS, GCASPC, DUS4L-BCAP29, H3P7, H3P24

Disease: Primary malignant neoplasm
UMLS: C1306459
